regulation of cell maturation
Macaca mulatta, Gene Ontology annotations

Any process that modulates the frequency, rate or extent of cell maturation.

Identifier: GO:1903429
Parent terms: is a regulation of cell development
Regulates: regulates cell maturation
Child terms with annotated genes: regulation of neuron maturation (3); regulation of erythrocyte enucleation (1); regulation of oocyte maturation (3); regulation of sperm capacitation (5); negative regulation of cell maturation (3); positive regulation of cell maturation (6)
Aspect: biological process
Evidence codes: IEA electronic annotation

Genes annotated directly (1):
- KIF14 (kinesin family member 14): involved in, IEA

Further genes annotated to more specific terms (13):
- ADAM7 (ADAM metallopeptidase domain 7)
- BNC1 (basonuclin zinc finger protein 1)
- CLEC7A (C-type lectin domain containing 7A)
- EDNRB (endothelin receptor type B)
- F6V1S9
- LRRK2 (leucine rich repeat kinase 2)
- MAP3K13 (mitogen-activated protein kinase kinase kinase 13)
- PAEP (progestagen associated endometrial protein)
- SIRT2 (sirtuin 2)
- TCP11 (t-complex 11)
- TMPRSS12 (transmembrane serine protease 12)
- TRIM58 (tripartite motif containing 58)
- WEE2 (WEE2 oocyte meiosis inhibiting kinase)
